Organism: Homo sapiens
Source: miEAA, NPInter mature

microRNAs (14):
- hsa-miR-670-5p
- hsa-miR-21-3p
- hsa-miR-200c-3p
- hsa-miR-4735-5p
- hsa-miR-493-5p
- hsa-miR-590-3p
- hsa-miR-200b-5p
- hsa-miR-18a-3p
- hsa-miR-125b-5p
- hsa-miR-18b-5p
- hsa-miR-429
- hsa-miR-4319
- hsa-miR-125a-3p
- hsa-miR-132-3p

microRNA set: PTPN12
